Organism: Mus musculus
Source: Enrichr library MGI Mammalian Phenotype 2017
Set type: genes associated with a phenotype

Genes (18):
Chst14, Lum, Atp7a, Thbs2, Col14a1, Loricrin, Col5a1, Krt10, Jup, Dcn, Lamc2, Scd1, Ppib, Mia3, Dsg4, Col1a1, Spink5, Col5a2

Set: MP:0003089 decreased skin tensile strength
